GO term: DNA repair-dependent chromatin remodeling
Species: Dictyostelium discoideum
Database: Gene Ontology annotations
Description: A chromatin remodeling process that allows DNA repair enzyme to access genomic DNA and repair DNA lesions.
Identifier: GO:0140861
Synonyms: DNA damage-dependent chromatin remodelling
Parent terms: is a chromatin remodeling; part of DNA damage response
Aspect: biological process
Evidence codes: IBA biological aspect of ancestor

Genes annotated directly (1):
- tra1 (PIKK family protein kinase): involved in, IBA
